Disease: sebaceous gland neoplasm
Species: Xenopus laevis
Database: Alliance of Genome Resources disease annotations
Description: New abnormal growth of tissue in the SEBACEOUS GLANDS.
Identifier: DOID:5759
Synonyms: sebaceous gland neoplasms; sebaceous neoplasm
Parent terms: is a skin benign neoplasm; is a sebaceous gland disease
Child terms with annotated genes: Muir-Torre syndrome (2)
Evidence codes: IEA electronic annotation

Associated genes (2):
- cdkn1a.L (cyclin-dependent kinase inhibitor 1A L homeolog): marker via orthology, IEA based on CDKN1A (Hsa)
- cdkn1a.S (cyclin-dependent kinase inhibitor 1A S homeolog): marker via orthology, IEA based on CDKN1A (Hsa)

Further genes annotated to more specific terms (2):
- mlh1.S (mutL homolog 1 S homeolog)
- msh2.L (mutS homolog 2 L homeolog)
